Organism: Homo sapiens
Source: Harmonizome dataset GO Biological Process Annotations 2015
Set type: biological process

Genes (35):
- ABRA (actin binding Rho activating protein)
- ITGB1 (integrin subunit beta 1)
- ITGA3 (integrin subunit alpha 3)
- LPAR1 (lysophosphatidic acid receptor 1)
- F2RL1 (F2R like trypsin receptor 1)
- SCAI (suppressor of cancer cell invasion)
- RAF1 (Raf-1 proto-oncogene, serine/threonine kinase)
- EPS8L2 (EPS8 signaling adaptor L2)
- COL3A1 (collagen type III alpha 1 chain)
- EPS8L1 (EPS8 signaling adaptor L1)
- ABL2 (ABL proto-oncogene 2, non-receptor tyrosine kinase)
- CUL3 (cullin 3)
- MYOC (myocilin)
- GPR55 (G protein-coupled receptor 55)
- KCTD13 (potassium channel tetramerization domain containing 13)
- ARHGAP35 (Rho GTPase activating protein 35)
- APOC3 (apolipoprotein C3)
- ARAP3 (ArfGAP with RhoGAP domain, ankyrin repeat and PH domain 3)
- PDCD10 (programmed cell death 10)
- ADGRG1 (adhesion G protein-coupled receptor G1)
- BCL6 (BCL6 transcription repressor)
- ARHGEF2 (Rho/Rac guanine nucleotide exchange factor 2)
- F2R (coagulation factor II thrombin receptor)
- ARRB1 (arrestin beta 1)
- KANK1 (KN motif and ankyrin repeat domains 1)
- APOA1 (apolipoprotein A1)
- FLCN (folliculin)
- APOE (apolipoprotein E)
- LPAR2 (lysophosphatidic acid receptor 2)
- ADRA1A (adrenoceptor alpha 1A)
- TNFAIP1 (TNF alpha induced protein 1)
- FLOT1 (flotillin 1)
- ABCA1 (ATP binding cassette subfamily A member 1)
- DLC1 (DLC1 Rho GTPase activating protein)
- RAC1 (Rac family small GTPase 1)

Gene set: regulation of rho protein signal transduction
Any process that modulates the frequency, rate or extent of Rho protein signal transduction. (Gene Ontology, GO_0035023)
Link: http://amigo.geneontology.org/amigo/term/GO:0035023
